PEX7 (Homo sapiens): relations recorded in MSigDB transcription factor motif sets

PEX7 has its expression controlled by GABPA; GABPB2; NF1; REPIN1; YY1.